# L-glutamate dehydrogenase [NAD(P)+] activity

Organism: Mus musculus
Source: Gene Ontology annotations
Aspect: molecular function
Evidence codes: IDA direct assay; IEA electronic annotation; IMP mutant phenotype; ISO sequence orthology

Catalysis of the reaction: L-glutamate + NAD(P)+ + H2O = 2-oxoglutarate + NH4+ + NAD(P)H + H+.

Genes annotated directly (1):
- Glud1 (glutamate dehydrogenase 1): enables, IDA PMID:11792727; IDA PMID:16959573; IMP PMID:19015267; IDA PMID:23663782; 3 more

Identifier: GO:0004353
Synonyms: L-glutamate:NAD(P)+ oxidoreductase (deaminating)
Parent terms: is a amino-acid dehydrogenase [NAD(P)+] activity
Child terms with annotated genes: L-glutamate dehydrogenase (NAD+) activity (1); L-glutamate dehydrogenase (NADP+) activity (1)
